# omegasome

Organism: Homo sapiens
Source: Gene Ontology annotations
Aspect: cellular component
Evidence codes: IDA direct assay

Omega-shaped (as in the Greek capital letter) intracellular membrane-bounded organelle enriched in phosphatidylinositol 3-phosphate and dynamically connected to the endoplasmic reticulum. Omegasomes are the first step of the formation of autophagosomes via the phagophore assembly sites.

Genes annotated directly (2):
- TRIM5 (tripartite motif containing 5): colocalizes with, IDA PMID:25127057
- ZFYVE1 (zinc finger FYVE-type containing 1): located in, IDA PMID:24954904; IDA PMID:25876663; IDA PMID:31293035

Further genes annotated to more specific terms (3):
- ATG14 (autophagy related 14)
- EMC6 (ER membrane protein complex subunit 6)
- ULK1 (unc-51 like autophagy activating kinase 1)

Identifier: GO:1990462
Parent terms: is a intracellular membrane-bounded organelle; part of endomembrane system
Child terms with annotated genes: omegasome membrane (4)
